Organism: Homo sapiens
Source: Harmonizome dataset HMDB Metabolites of Enzymes
Set type: metabolite
Association: protein-metabolite associations by manual literature curation
Measurement: association by literature curation

Genes (7):
- SLCO1B1 (solute carrier organic anion transporter family member 1B1)
- CYP2C9 (cytochrome P450 family 2 subfamily C member 9)
- CYP3A4 (cytochrome P450 family 3 subfamily A member 4)
- CYP2C8 (cytochrome P450 family 2 subfamily C member 8)
- CYP2C19 (cytochrome P450 family 2 subfamily C member 19)
- PPARA (peroxisome proliferator activated receptor alpha)
- CYP1A2 (cytochrome P450 family 1 subfamily A member 2)

Gene set: Gemfibrozil
An aromatic ether that has formula C15H22O3. (Chemical Entities of Biological Interest Ontology, CHEBI_5296)
Link: http://www.hmdb.ca/metabolites/HMDB15371
